PMC5762365-oncotarget-08-111866-s002.xlsx-sk Up Nor Samdown-Gene Id
Homo sapiens, Enrichr library Rummagene signatures

Study: PMC5762365
Set type: gene sets mined from supplementary tables of open-access papers
Resource: https://rummagene.com/

Labelled up (1472):
THOC6, KDM4A, DUSP12, ALG8, TMPO, TSPAN4, MTHFD2, PIGT, NOSIP, PLK1, SFXN2, MCM5, AHNAK, CYREN, TUBE1, FBXO45, RPLP0P6, ANLN, LAS1L, PGAM5, RBM14-RBM4, ATP5MG, ARF6, RANBP1, CCT2,
RHNO1, COA3, PPP2R5E, SUMO3, LIMA1, IMP4, FANCM, MAN2A1, SRSF7, KIF4A, UBA52, RPL27, SPC24, COPS7A, TIMELESS, ITGA6, ASXL1, DBF4, BUB1B, G6PC3, EXO1, WRN, SPTAN1, TTC21B, SUMO2,
METTL8, QSER1, RNF214, NR2F2, ATAD3A, PLRG1, ATF1, GPATCH2, CENPN, EXOC7, ITGA3, MAP4K4, WDR11, FN3KRP, RRM2, COX7B, CRKL, XPO1, PYGB, TAF5L, DIS3L2, ZNF282, ESYT1, ZKSCAN8, VEZT,
NOCT, CTCF, VPS51, PSMA7, SLC7A1, PRIM1, G2E3, XRN2, EWSR1, TIPRL, SACK1D, PSMD4, ANTXR2, ZNF22, FBL, ITGB3BP, COPZ1, DIAPH2, S100A10, PAK4, ATP5MJ, CHAF1B, CDCA8, SAP30, ZXDB,
PTDSS2, STK4, COPS6, NOP56, TMCC3, PRIM2, ZCCHC9, SASS6, TBC1D15, TLCD3A, CEP55, RPS21, HAT1, IQGAP3, AGPS, MIMS1, BLTP3A, LARP4, UAP1, FARSA, NUSAP1, THSD4, BUD31, UBE2S, GINS4,
TCF19, UBE2C, RPS19, HAUS1, CHAMP1, PCNT, PPWD1, KARS1, RNF181, POLD2, MNAT1, SH3TC2, DEPDC1, BDP1, MMS19, DDX1, AP1B1, PBK, LRRCC1, CCNB1, DMKN, SLC2A1, FAM241B, TIMM9, NOC3L,
SPRY4, CCN1, UPF2, CTPS1, RNASEH2B, RFT1, POLA2, EBP, NEDD8, FLII, EIF4EBP1, SRRT, BRD8, RAD51AP1, GAS2L3, TONSL, RPL36A, GAR1, RB1, PARD3, NUDT1, CCDC59, FADS1, RAN, CBL,
ARHGAP11A, MRPL37, SLC25A14, MRPL15, TBL1X, CAPNS1, CRELD2, MCM2, RBL1, DIMT1, UQCC1, CAPRIN1, SOAT1, HPRT1, MRPS16, SNRPF, HNRNPA1L3, SELENOH, MTRFR, YIF1B, NEK7, RIN2, POM121, ALMS1, CALM3,
BIRC5, ERLIN1, DCLRE1B, CSE1L, DNM1L, MAGOH, IPO9, AHNAK2, NR2C2AP, EIF3F, GXYLT1, SEL1L, TEAD1, FAF1, DERL2, PEX26, YEATS4, MRPL51, SUCLG1, WDR35, FOXJ2, ACOT7, SKA2, WDR76, TYMS,
TDRD3, ILKAP, NUCKS1, FDPS, SKA1, TIAM1, ZFP36L1, SRFBP1, UBE2E3, ARID2, CKAP2L, AGFG1, PALS2, WDR54, SRSF1, PNMA2, MIS18A, ARHGAP10, HELLS, CAMKK2, DBNL, CINP, LRR1, ZNF484, MCPH1,
BORA, SSNA1, DVL2, ATAD3C, XPOT, POLK, CDKN2C, ANAPC11, PIMREG, BAD, HSPA9, NUP107, KIF23, AEBP2, PAK2, TEX261, XRCC1, SARS1, PRKCA, APOBEC3G, RBM10, ZNHIT1, ZWINT, BOLA3, MRPL12,
XRCC5, HP1BP3, RPS6KB1, NDUFAF2, G3BP1, ZBTB33, CNBP, CKAP2, IPO7, ARL13B, PRPS2, PAFAH1B1, R3HCC1L, SERTAD2, WDR13, SFPQ, CD59, TNPO3, SSRP1, ZWILCH, BHLHE40, CCDC9B, NUP85, TCERG1, PSMG4,
CEP41, REXO5, MCMBP, CENPU, UNK, DKC1, INPP5B, ATR, KMT5A, PTPN14, TMED7, TPR, KPNB1, ACTR10, CENPL, MIS12, ADSL, CBX5, PSMC3, MYL6, ZNF268, POLA1, PPP1R13L, DNA2, TUBA1C,
ARID1B, NCAPG2, MDM4, PLK4, CENPE, PARP1, FJX1, NUDCD1, SAE1, EIF2S2, PEG10, DTYMK, HK2, TPX2, SMARCC1, MYOF, HNRNPA2B1, AARS2, TP53, POLR2D, PARP2, ZNF260, DENND5A, TCOF1, TSLIG3B,
TRIM14, NUDT21, CSNK2B, POLR1H, GPSM2, RHEB, RPS5, EIF5AL1, PTTG3P, NSRP1, PGK1, AURKB, DCLRE1C, CORO1C, ILF2, CENPF, RPEL1, KNSTRN, ADK, PCNP, CTU2, DAP3, ACTN4, ATP5MGL, SUPT16H,
PTPRF, CBFB, UCK2, USP6, DEPP1, PCNA, SMYD3, MIA, GNL3, IFI27L1, NFIB, BUB3, LMF2, TBC1D31, UBE2T, MELK, PSMG3, RFC2, HCFC1R1, PTBP1, CTNNAL1, MANF, BACH1, APOBEC3D, RNASEH2A,
PRC1, CDC6, BAIAP2, KIAA0586, ARHGAP35, SGMS1, OSBPL8, RPL11, CEP63, OXSR1, COX7A2L, TXNRD2, ZNF318, CENPQ, CEBPG, HERC4, NME1, BCL7A, GNAI3, MED12, GTF2F2, TWF1, PEMT, LARP1, BTBD3,
EIF2B1, STEAP3, SMAD5, TFAM, NT5DC3, PKMYT1, TBL1Y, RBM28, WASHC5, RABGAP1L, GGH, SEC22C, STARD4, DDX50, CENPX, ATAD3B, MORF4L2, CLIP1, PRKDC, XRCC4, TEX2, RFC5, GID4, PCBP2, KIF22,
BAZ1B, SF1, ORC2, DLGAP5, WDR62, ATRX, XRCC2, HMGN1, KDM5A, LRRC58, FOXM1, ERCC2, METTL3, SLC15A4, KLF6, SNX5, PPP1CC, FASN, PPIL2, ANAPC7, APOBEC3H, AK2, NEMP2, CNOT3, MYH9,
EXOSC10, ETHE1, APEX2, NONO, TBC1D12, EIF3E, FANCF, KIN, FRG1, ATAD5, FARS2, WAPL, ITPRID2, TUBG1, RPL6, PCLAF, FZD2, SORBS3, SOX9, FGGY, LMNB1, CAPN2, ZW10, DDX21, TSFM,
SMC1A, ZSWIM8, BUB1, MRPL11, OTUD6B, MSL1, STX2, SPC25, HSP90AA4P, EGLN1, KNTC1, PAK1IP1, CHCHD3, ATAD2, MSL3, TTC19, PPP2R1A, KAT7, IRS2, PWP1, POC1A, MZT1, CHCHD2, NT5C, MRPL22,
DDX41, VMA21, LRRC40, PDCD7, FAM167A, NDUFAF4, ZNF292, PPP1R3B, ATIC, SLC38A2, RNF2, MRPL9, FKBP2, GEN1, ARL4A, STK3, NME4, NUP37, MTREX, MSLN, EHD4, TFDP1, COP1, NRM, TOP2A,
CHAF1A, INCENP, SDC4, DNAJC6, ATXN2, PPP3R1, ATG7, UBE2Z, CARS1, LSM5, LDLRAD3, PYCR1, UBE2G1, IPO11, KHDRBS3, INPP4B, METTL2B, CALM2, UBE2D2, USP1, RPL26, ADORA2B, RNF113A, FAM114A2, BLOC1S5,
SWAP70, NCOA6, CRY1, SLC25A24, MCUB, HMG20B, CDK16, MTHFD1, MED30, HNRNPA1L2, ZNF473, ATXN2L, CAD, RPSA, IFI27, AXL, ZCCHC8, STIL, LANCL1, IFT52, RAP2B, INTS11, ESCO2, KIFC1, ASNS,
DHX9, NCAPH, EIF5, EXT1, HACD1, FANCI, HMGA1, SRI, ARL6IP6, TMEM147, ZMAT2, TPI1, ARL14EP, LSM8, PHF8, BLTP3B, SLC38A9, MMGT1, DOCK5, TK1, DNAH14, OLA1, MOCS2, RHOC, IGF2BP3,
ZNF780B, FBXO25, DENND5B, NELFE, DIAPH3, EED, IMPDH2, TMSB4X, NCAPG, NUP205, CDK17, DCK, HSP90AB3P, AFAP1L2, HNRNPM, HTRA2, AGPAT5, NPM3, GOLGA7, PPIA, STMN1, YEATS2, TMEM218, TAF1B, MAFF,
TM4SF1, TBC1D23, CMIP, XRCC3, FDXR, MRPL58, ZNF280C, COL13A1, TBCD, SNRPD2, PPIL1, KIF18A, LSM2, APOBEC3F, WDHD1, MCM6, SMC4, TSN, AASS, SUV39H2, CLNS1A, TMEM107, DUS3L, PHB1, RRP7BP,
CEP120, DROSHA, EBNA1BP2, SFXN3, ANKRD28, ELP5, PLS3, CDKAL1, NIF3L1, MIER1, HNRNPH3, TRIM6, EIF5A, CWF19L2, TRIP13, ELK3, ABI2, CFAP36, SGO2, BTF3, CEP131, SENP1, HIKESHI, CYP20A1, HNRNPUL1,
CDT1, DNAJB1, MTR, SEPTIN7, GULP1, NBAS, UBXN1, TMEM97, CSTF2T, CIT, ARID1A, STAG2, CACYBP, MZT2A, PIGU, IRAK1, CHRNB1, NDUFS4, CMSS1, SUPT3H, PLP2, FOXK2, GMPS, ZFAND2A, UBA2,
RLIM, RBM17, PHGDH, LBR, ZNF367, RPL13, CAMK2N1, NUP93, NCAPD3, KIF15, HSPA13, VRK1, RPL13A, DNAAF5, PGLS, RBM7, CCT5, RPS14, TFDP3, TSPAN14, OXA1L, NUDT2, DCTN2, E2F1, CWC22,
YBX1, TASOR2, DONSON, CNN3, TUBB, CHCHD6, E2F7, MYADM, ZNF780A, POLD3, NRDC, CBX1, POP5, KRR1, CDC20, CCNA2, SLIRP, SMIM12, GOT1, PSMA5, SLC27A1, ERCC6L, NPM1, RPL35A, MED22,
ANP32B, PA2G4, EIF2B2, SF3B3, CEP70, CASP3, ANKRD50, CWC15, ABL2, WDR46, MZT2B, HNRNPL, NEMP1, GNAS, MCM7, POLR3C, ZNF326, ARL16, ZMYM4, SLC7A11, PPP1R11, HMGXB4, DARS2, CCDC88A, ETS1,
SH3RF2, VBP1, ASL, SNRPA, RSL24D1, FMNL2, GPN3, DNMT1, DR1, TMEM14EP, ZCCHC17, NDUFB8, MKI67, THAP12, HEATR5B, TACO1, HERPUD1, TSEN15, ACAT2, WASF2, PSMA1, NUP62, NXT1, NDC80, CHEK1,
SFMBT1, ATG3, RPA2, NPAS2, HNRNPC, CENPI, FLNB, MED15, CLIC4, ATP6V0E2, ZXDA, BABAM2, HNRNPCL4, GTPBP2, MYO1C, CDCA4, ZNF180, TMEM14DP, IQGAP1, PHLDB2, CAST, GMNN, RFC3, TRIB3, TUBA1B,
HPS1, NUCB2, RACGAP1, FER, KHDRBS1, ARHGAP19, GLRX3, TMSB10, FARSB, PRPF31, DNAJB6, FAM204A, NAT10, COPS9, CERS2, SERPINB6, MCM10, SPAG5, UBASH3B, PLBD1, CCT8, RACK1, MRPS15, CDK4, SLC38A1,
ZC3H14, MASTL, IPO5, KIF20A, ALCAM, HNRNPCL2, WARS1, ATF6B, EIF1AX, CNTROB, HSP90AA1, BRIP1, MSH2, ADPRM, PABPC3, SPRY2, BRCC3, CEP295, SHMT2, VPS28, AURKAIP1, UPRT, HSP90B1, CCT7, LGALS1,
EZH2, GEMIN7, SYNCRIP, EPHA2, RASSF1, CENPO, NUP153, MCM3, HNRNPU, FICD, RER1, AFAP1, ARRDC3, IFT122, KIF18B, PYGL, LMO4, CKAP5, MBTPS2, GPATCH8, AGO1, CENPT, PABIR2, ASB1, PHF19,
SEC14L1, MRPS23, CBS, EMD, YWHAZ, POLR3G, CLIP4, ASNSD1, ATP8B1, RBBP7, MRPS18B, UROD, MRPL3, ORC5, TIMM17B, DPH5, LIG3, ZFP36L2, DNAJC8, NSD2, COQ2, MIS18BP1, ABT1, SLF2, TSR1,
ARHGDIA, DCAF1, TMA16, PABPC1L, RPS3, GRPEL2, HASPIN, MRE11, POLR2G, CFLAR, CDCA3, THOC5, MRPL21, TUBB6, MRPS10, HIRIP3, PTGES3, HIPK1, UCHL5, MCTS1, FOSL1, RPS24, SUV39H1, SDHB, PHF5A,
SLC25A3, PFDN2, MED19, PHF6, POM121B, HIBCH, OSTC, RPL36AL, RPE, BCAR3, ELOVL1, NACA, RPRD1B, MARS1, PDHA1, AP3M2, RAB32, TP53BP2, DNMBP, KIF20B, TCEA1, GSTO1, RPS18, HJURP, GART,
SPAG9, FAM216A, LSM6, NUP88, CBX3, GPX8, PDK1, SMARCD1, FBXO4, STX8, FBXW8, CDC45, CCT4, MXD3, TRMT2B, ME3, CDK2, PPP1R12A, FUBP1, MRPL36, UACA, GOSR2, MECR, CENPA, ANXA1,
VPS50, NOP53, JADE1, MCM4, NCBP3, ZNF395, MKS1, PRADC1, RUVBL2, EEF1B2, HNRNPA1, RBM6, RPL39, COA8, TMED7-TICAM2, IFI27L2, H3-5, ATP11B, NDUFA12, CAP2, TMEM65, HSPA5, ARHGAP18, MTHFD1L, RBM12,
CENPV, RPS7, DEK, CYB5R4, KIF14, USP15, HNRNPK, INSIG2, EEF1E1, MRPL35, KIF2C, NF2, PHLDA1, WDR75, ITGAE, USP32, RALY, CCDC12, VDAC3, APOBEC3B, NDC1, QKI, RPS4X, PHF3, NUCLEOLIN,
BRCA1, POLR1E, PDCD6, NUP155, FUNDC2, NRSN2, NEIL3, FBXO11, KNL1, PRKCE, HSPA1B, NCKAP1, CENPW, GAS6, HNRNPR, MVK, RTTN, PRMT5, SNAPC1, SNX24, LIN9, ENO1, COMMD1, GINS2, WDFY3,
DNAJC13, SNU13, ENY2, DEPDC1B, EFHC1, DCPS, BRIX1, PSMD6, RAD51, POLQ, HINT1, PALS1, DDIT3, TARS1, IMMT, CHAC1, DHX38, PARPBP, SMIM29, MED14, TEX30, ADAM22, LRRFIP1, R3HCC1, RABGGTB,
STK39, H3-3A, SUMF2, KIF11, RBM14, MAGOHB, CCNF, CTDNEP1, NDUFV3, NDUFB11, UPF3B, SHCBP1, DOCK7, XPNPEP1, ACYP1, TMEM256, MED13L, SSR3, HEBP1, DYNC1H1, PLEKHA5, RAD21, SDF2L1, EPB41L2, NAE1,
PTTG1, EYA3, ITGB1BP1, IFRD1, GPN1, KIF4B, SLC25A5, RPAP2, CNPPD1, LIN54, NAA10, FANCG, LMNA, COPS3, PLCE1, HILPDA, MRPL39, CDC73, NSDHL, AMOTL2, CIP2A, NCAPD2, COG4, HSP90B2P, CHRAC1,
SAXO6, DNTTIP1, TCHP, ADM, EIF3M, SMS, RTRAF, RRP7A, ARL2, SNX4, RPL19, PCM1, CFAP20, CENPM, CPSF4, MRPS18A, NDE1, E2F8, MOCS3, PRPF19, TMEM14C, BDNF, NOC4L, FH, ARHGAP21,
RFWD3, TEFM, CENPK, GPS1, SVIP, CEP89, H2AZ1, DPY19L1, TENT4A, GTSE1, SSR2, PUM3, LYRM7, FARP1, LRATD2, MEPCE, CRLF3, SNRPB2, DCUN1D5, BARD1, ZFAND3, TIMM10, ELK4, TGM2, DTL,
NIFK, MRPL13, ASPM, USP22, CCNY, CHCHD2P9, EIF3K, EIF3A, ARFGAP3, GMEB2, MTFR2, CHD1L, ZNF185, CDC42EP1, WIZ, SAMM50, BOK, FBXO5, C2CD5, TMEM14B, YWHAE, SKA3, ZRANB2, SLF1, RPSA2,
GLO1, THOC7, LIG1, AP4M1, IFIT2, EP400, EMC9, POLR2A, KPNA2, GPAA1, PSMD8, ERCC1, PIP4K2A, SCLT1, TOMM70, PRR11, NOP58, SYNE2, TACC3, CREB3L2, CALCOCO2, ARHGEF28, ZNF235, TPRKB, NGDN,
NHP2, PDHB, GLYR1, PHB2, MRTO4, HAUS5, DDX39A, MED31, TICRR, H1-0, FLOT1, CKS1B, ARPC5, ROMO1, GEMIN4, FTSJ1, RPLP0, HSP90AB1, HUWE1, TRDMT1, CDCA5, UBAP2L, PDE12, DARS1, SCRN1,
NET1, AP3B1, TMEM70, SMC2, EMP1, TPP2, RTN4, MRPL32, MICAL3, PPP3CB, MPHOSPH9, CTPS2, BZW1, HEMK2, AARS1, TULP3, RPP30, POLR3F, ORC1, MRPL17, METTL2A, SPTBN1, RPL26L1, EIF4H, PRR5L,
TIMM50, MACF1, GDI2, SLC1A4, DSN1, MCM8, ESYT2, CDC42EP3, HNRNPD, PHC2, H1-10, NEK2, EPS15L1, HNRNPCL1, TOMM22, SELENOT, RPL30, FANCE, KRT8, CFDP1, LMNB2, PCID2, SEPHS1, CCDC34, DCTN1,
DTX2, GNA13, HNRNPA0, PTTG2, AMMECR1, RAD1, HDGFL3, ABCB10, NFIL3, ATXN10, TEAD4, WEE1, EXOSC8, RBM45, DPP9, OSBPL3, CASP8, ANP32E, C1QBP, TTF2, MTX2, RBMX, TEDC2, PABPC1, ETV5,
SPIRE1, FOXJ3, RPL14, COX8A, GAPDH, SPATS2L, ZNF655, TOMM40, RAD54L, CENPH, CHPT1, ISOC1, ERH, BCAP29, MAP4, LNPK, NUB1, RPS6KA5, PHF10, SACS, SRSF3, SMG9, PLK2, POM121C, YARS1,
HNRNPA3, DTD1, BNIP1, PELP1, NDUFA1, HIPK2, ZBTB18, APPL1, NAV2, TNFRSF12A, EXOSC1, ESPL1, METTL22, HEATR1, EEF1AKMT2, ELAVL1, ARFGAP2, NUF2, RFC4, SESN2, GARS1, PAWR, ZNF335, LPIN1, JUN,
EIF1AY, BIVM, IPO8, ECT2, RECQL4, CEBPZOS, TROAP, UBR7, CDCA7L, ARHGEF2, NCAPH2, FBXL3, NUFIP1, CDK1, FIGNL1, SNRPB, PMP22, ATG2B, EGFR, PPA1, AURKA, METTL21A, TCEAL9, SH3KBP1, GPX1,
MYBL2, PFKL, POU2F1, OBI1, PSMD14, TMEM126A, ERBIN, ANXA11, WDR12, DPYD, EPRS1, POLD1, ADPRS, BANF1, PFDN5, RNF20, CNIH4, MRPL20, RPL5, CHCHD5, STK40, CEP72
